leading edge membrane
Dictyostelium discoideum, Gene Ontology annotations

The portion of the plasma membrane surrounding the leading edge of a motile cell.

Identifier: GO:0031256
Parent terms: is a cellular anatomical structure; part of plasma membrane; part of cell leading edge
Child terms with annotated genes: ruffle membrane (1)
Aspect: cellular component
Evidence codes: IDA direct assay

Genes annotated directly (6):
- myoE (class I myosin): located in, IDA (existence overlaps adenylate cyclase-activating G protein-coupled cAMP receptor signaling pathway) PMID:22296834
- ngap (C2 domain-containing protein): is active in, IDA (existence overlaps chemotaxis to cAMP) PMID:29109256
- dagA (PH domain-containing protein): is active in, IDA PMID:15563608; IDA (existence overlaps chemotaxis to cAMP) PMID:15563608; IDA PMID:9778249
- rapA (Ras GTPase): is active in, IDA PMID:17371831
- DDB_G0282055 (C2 domain-containing protein): is active in, IDA (exists during response to folic acid) PMID:36524124
- nhe1 (Na-H exchanger): is active in, IDA PMID:15851518

Further genes annotated to more specific terms (1):
- cbpB (calcium-binding protein)
